Gene set: retinal photoreceptor layer
Species: Danio rerio
Database: FishEnrichr library Phenotype GeneRIF Predicted zscore
Set type: genes predicted for the term from their co-expression with genes already linked to it

Genes (92):
- tbx20 (T-box transcription factor 20)
- mustn1b (musculoskeletal, embryonic nuclear protein 1b)
- myo18ab (myosin XVIIIA b)
- macf1a (microtubule actin crosslinking factor 1a)
- tnnt2a (troponin T type 2a (cardiac))
- kdr (kinase insert domain receptor (a type III receptor tyrosine kinase))
- gpc4 (glypican 4)
- rhoua (ras homolog family member Ua)
- avpr1aa (arginine vasopressin receptor 1Aa)
- cmlc1 (cardiac myosin light chain-1)
- nppa (natriuretic peptide A)
- heg1 (heart development protein with EGF like domains 1)
- rnf207b (ring finger protein 207b)
- angptl2b (angiopoietin like 2b)
- buc (bucky ball)
- prex1 (phosphatidylinositol-3,4,5-trisphosphate-dependent Rac exchange factor 1)
- mcamb (melanoma cell adhesion molecule b)
- sdc2 (syndecan 2)
- tgfb2 (transforming growth factor, beta 2)
- dtnba (dystrobrevin, beta a)
- brca2 (BRCA2 DNA repair associated)
- flii (FLII actin remodeling protein)
- ctnna1 (catenin alpha 1)
- amotl2a (angiomotin like 2a)
- disp1 (dispatched RND transporter family member 1)
- plxnb2a.1 (plexin b2a, tandem duplicate 1)
- pgk1 (phosphoglycerate kinase 1)
- gpib (glucose-6-phosphate isomerase b)
- ahctf1 (AT-hook containing transcription factor 1)
- mef2ca (myocyte enhancer factor 2ca)
- nppb (natriuretic peptide B)
- igf2b (insulin like growth factor 2b)
- prdm5 (PR domain containing 5)
- ltbp3 (latent transforming growth factor beta binding protein 3)
- myh9a (myosin, heavy chain 9a, non-muscle)
- nkx2-5 (NK2 homeobox 5)
- aqp3a (aquaporin 3a)
- notch1b (notch receptor 1b)
- cav1 (caveolin 1)
- pax7b (paired box 7b)
- prkar1aa (protein kinase, cAMP-dependent, regulatory, type I, alpha (tissue specific extinguisher 1) a)
- dock1 (dedicator of cytokinesis 1)
- dysf (dysferlin, limb girdle muscular dystrophy 2B (autosomal recessive))
- vclb (vinculin b)
- gata6 (GATA binding protein 6)
- bace2 (beta-secretase 2)
- pard6gb (par-6 family cell polarity regulator gamma b)
- mylipa (myosin regulatory light chain interacting protein a)
- dusp6 (dual specificity phosphatase 6)
- ephb4b (eph receptor B4b)
- creb3l2 (cAMP responsive element binding protein 3 like 2)
- bmp10 (bone morphogenetic protein 10)
- trpm7 (transient receptor potential cation channel, subfamily M, member 7)
- gapdh (glyceraldehyde-3-phosphate dehydrogenase)
- gata4 (GATA binding protein 4)
- cdh5 (cadherin 5)
- mvp (major vault protein)
- lrrc39 (leucine rich repeat containing 39)
- kank2 (KN motif and ankyrin repeat domains 2)
- hspb7 (heat shock protein family B (small) member 7)
- gas6 (growth arrest specific 6)
- tbx5a (T-box transcription factor 5a)
- trim63a (tripartite motif containing 63a)
- hspb11 (heat shock protein, alpha-crystallin-related, b11)
- ppp2r3a (protein phosphatase 2, regulatory subunit B'', alpha)
- jam3b (junctional adhesion molecule 3b)
- myh10 (myosin, heavy chain 10, non-muscle)
- unc45b (unc-45 myosin chaperone B)
- flncb (filamin C, gamma b (actin binding protein 280))
- zeb1b (zinc finger E-box binding homeobox 1b)
- popdc2 (popeye domain cAMP effector 2)
- myo1ea (myosin IEa)
- top2a (DNA topoisomerase II alpha)
- sass6 (SAS-6 centriolar assembly protein)
- tnpo2a (transportin 2a)
- myo1cb (myosin Ic, paralog b)
- ehd1b (EH domain containing 1b)
- cd164 (CD164 molecule, sialomucin)
- mylk3 (myosin light chain kinase 3)
- rbm24a (RNA binding motif protein 24a)
- lama5 (laminin subunit alpha 5)
- msrb3 (methionine sulfoxide reductase B3)
- gata5 (GATA binding protein 5)
- itga5 (integrin subunit alpha 5)
- akt2 (AKT serine/threonine kinase 2)
- trpv4 (transient receptor potential cation channel, subfamily V, member 4)
- plin6 (perilipin 6)
- kcnh6a (potassium voltage-gated channel subfamily H member 6a)
- tgfb3 (transforming growth factor, beta 3)
- aqp8a.1 (aquaporin 8a, tandem duplicate 1)
- il6st (interleukin 6 cytokine family signal transduce)
- slc25a25a (solute carrier family 25 member 25a)
